Set: rhoa
Organism: Homo sapiens
Source: Harmonizome dataset Phosphosite Textmining Biological Term Annotations
Set type: biological term
Association: protein-biological term associations by occurrence of biological term in abstracts of publications describing phosphosite on protein
Measurement: association by text-mining
ras homolog family member A.  (NCBI Entrez Gene Database, 387)

Genes (104):
VCL, CTNND1, PRKCZ, PLXNB1, PAK5, SSH1, MSN, RDX, STAT5A, NOS3, ROCK2, CTNND2, GSK3A, GTF2I, MAPK8, DIAPH1, NGEF, PODXL, PTEN, BCAR1, PECAM1, EZR, PTK2B, MRTFA, PDPK1,
RHOB, DLC1, DIAPH3, GAB2, PTK2, ARHGEF2, SDC4, IKBKB, ARAP3, RAF1, MAP3K11, MYL12B, LIMK2, KDR, PLEKHG5, ARHGEF1, VASP, GNAQ, RHOA, NET1, MAPT, PPP1R12A, SYK, SOX9, ARHGEF15,
ARHGDIA, GSK3B, IRS1, CAV1, RAC1, SMAD2, MAPKAPK2, FHOD1, PARD6A, ARHGAP5, CFL1, PLEKHG6, EPHA3, SH3GL2, PAK1, OTUB1, ARHGAP35, SMURF1, PIP5K1C, CALD1, RELA, NEUROG2, RTKN, STAT5B, GFAP,
WASF1, PLA2G4A, MAPK3, MYL9, PPP1R14A, CHUK, MAPK9, AKT1, ELK1, DYNLT1, MAPK14, PXN, ARHGAP24, ECT2, PRKCE, AKAP13, EGFR, RPS6KB1, SRC, MAP2K1, PPP1R12B, PARD3, H3C1, DPYSL2, CDH5,
RACGAP1, MAPK1, STAT3, PKN1
